microRNA set: negative regulation of mitochondrial electron transport, NADH to ubiquinone (GO:1902957)
Species: Homo sapiens
Database: miEAA, GO Annotations mature

microRNAs (1):
- hsa-miR-210-3p
